Gene list: GATA3-19796622 (part 2 of 2)
Species: Mus musculus
Database: Enrichr library ESCAPE
Study: PMID:19796622
Set type: gene sets from embryonic stem cell studies: binding targets, perturbation responses, interactions and screen hits
Resource: http://www.maayanlab.net/ESCAPE/

Down-regulated or lower (2327):
0610039H22Rik, 1110002L01Rik, 1110008E08Rik, 1500004F05Rik, 1500011B03Rik, 1600014C23Rik, 1600020E01Rik, 1700014B07Rik, 1700020N01Rik, 1700026J14Rik, 1700029M20Rik, 1700030C10Rik, 1700038P13Rik, 1700042O10Rik, 1700063D05Rik, 1700063H04Rik, 1700097N02Rik, 1700121N20Rik, 1700125G22Rik, 1810012K08Rik, 1810014B01Rik, 1810024B03Rik, 2010204K13Rik, 2010205J10Rik, 2010308F09Rik,
2210008F06Rik, 2210039B01Rik, 2310010J17Rik, 2310030A07Rik, 2310040G24Rik, 2310043M15Rik, 2310047K21Rik, 2310067E19Rik, 2310068J16Rik, 2410004I01Rik, 2410080I02Rik, 2410152P15Rik, 2500002B13Rik, 2610021A01Rik, 2610300M13Rik, 2610307P16Rik, 2610318N02Rik, 2610528J11Rik, 2810002D19Rik, 2810004I08Rik, 2810408A11Rik, 2900041M22Rik, 3100002H09Rik, 3110083C13Rik, 4632404H12Rik,
4632415L05Rik, 4831440D22Rik, 4833403J16Rik, 4833414E09Rik, 4833419E13Rik, 4833420G17Rik, 4833422M21Rik, 4921511C10Rik, 4921521D15Rik, 4930405N21Rik, 4930412M03Rik, 4930429B21Rik, 4930433N12Rik, 4930447I22Rik, 4930449E01Rik, 4930453H23Rik, 4930458D05Rik, 4930481B07Rik, 4930503L19Rik, 4930509E16Rik, 4930513N10Rik, 4930515G16Rik, 4930519D14Rik, 4930519F16Rik, 4930533B18Rik,
4930535I16Rik, 4930542C21Rik, 4930544F09Rik, 4930551E15Rik, 4930555G01Rik, 4930563F08Rik, 4930568B11Rik, 4930591A17Rik, 4930592C13Rik, 4930599N23Rik, 4931440P22Rik, 4932412D23Rik, 4932439E07Rik, 4933404O12Rik, 4933405E24Rik, 4933407I18Rik, 4933412E12Rik, 5031410I06Rik, 5033404E19Rik, 5230400M03Rik, 5330413P13Rik, 5330430C04Rik, 5430421B17, 5430439M09Rik, Grp,
5530601H04Rik, 5730405O15Rik, 5730455P16Rik, 5830411K21RIK, 5830428M24Rik, 6330405D24Rik, 6330409D20Rik, 6430503K07Rik, 6430571L13Rik, 6720422M22Rik, 6720467L15RIK, 6720475J19Rik, 7630403G23Rik, 8430430B14Rik, 9030201C23Rik, 9130008F23Rik, 9130209A04Rik, 9130230N09Rik, 9130401L11Rik, 9230110I02Rik, 9230110K08Rik, 9230114K14Rik, 9330118A15Rik, 9330159F19Rik, 9330159M07Rik,
9330162012Rik, 9430019C24Rik, 9430021M05Rik, 9430024C03Rik, 9430037G07Rik, 9430041J12Rik, 9430069I07Rik, 9430079G20Rik, 9430085M18Rik, 9530020O07Rik, 9530091C08Rik, 9630014M24Rik, 9630029G12Rik, 9830144P21Rik, 9930014A18Rik, A230083N12Rik, A2m, A330023F24Rik, A330075M08Rik, A330094K24Rik, A430057M04Rik, A430103D13Rik, A530065N20Rik, A630034I12Rik, A630089N07Rik,
A630091E08Rik, A730041O05Rik, A730060N03Rik, A730061H03Rik, A830049F12Rik, A830058I18Rik, A930012O16Rik, A930024E05Rik, A930025A13Rik, A930037O16Rik, AA388235, AA408296, Aadat, Aass, Aatk, Abcc4, Abcd4, Abhd10, Abhd2, Abi2, Abi3, Abl2, ABP1, Abracl, Acap1,
Accsl, Acot1, Acoxl, Acp1, Acp6, Acsbg1, Acsl5, Acsm3, Actg-ps1, Actl10, Actn2, Actn3, Acvr2b, Adad1, Adam19, Adam23, Adamts10, Adamts14, Adamts17, Adamts19, Adamtsl1, Adarb1, Adcy10, Adgrb2, Adgrb3,
Adgrd1, Adgrl1, Adgrv1, Adh4, Adh6a, Adipoq, Adk, Adprm, Adrb1, Aff3, Ahr, AI467606, AI504432, AI506816, AI846148, AI987944, Aim2, Aire, Akap10, Akap14, Akap19, Akap9, Akr1b1, Akr1c18, Akr1c6,
Alcam, Aldh1a2, Aldh1a7, Alk, Alkal1, Alox5, Amer1, Amer2, Ampd3, Angptl4, Ank2, Ankrd10, Ankrd13b, Ankrd34a, Ankrd6, Ankrd63, Anks1b, Ano5, Ano8, Anp32-ps, Anp32a, Anxa11, Aoah, Aopep, Apba1,
Apba2, Hap1, Apln, Aplp1, Apob, Apobec1, Apobec3, Apod, Apol6, Aqp9, Arfgef3, Arhgap15os, Arhgap24, Arhgap30, Arhgap4, Arhgdig, Arhgef18, Arhgef2, Arhgef3, Arhgef38, Arhgef9, Arid1a, Arl4a, Arl6, Armcx1,
Armcx2, Armcx3, Armcx4, Armcx5, Armcx6, Arnt2, Arpp21, Art1, Art5, Asap3, Asb4, Ascl1, Asphd2, Astn1, Asxl1, Asxl3, Atad1, Atoh1, Atoh7, Atp10a, Atp11b, Atp12a, Atp1a3, Atp1a4, Atp1b2,
Atp8a2, Atp8b5, AU015791, AU018797, AU020206, Aurkc, Avpr1a, AW146020, AW146154, Awat2, B020011L13Rik, B130006D01Rik, B230119M05Rik, B230208H11Rik, B230217C12Rik, B230311B06Rik, B230317F23Rik, B3galnt2, B3gnt2, B3gnt3, B4galnt4, B630019K06Rik, B830004H01Rik, B830012L14Rik, B930099G20,
Baalc, Bach2, Bag6, Bahcc1, Baiap2l2, BC005764, BC013712, BC016423, BC018101, BC020535, BC023969, BC024479, BC024659, BC027344, BC028528, BC030343, BC031441, BC032203, BC034902, BC040756, BC048609, BC050777, BC063263, BC065397, BC066135,
BC068157, BC068281, Bcar1, Bcat2, Bcl11a, Bcl11b, Bcl2, Bcl6b, Bdh2, Bdnf, Bhlhb9, Bhlhe23, Bicd1, Bicdl2, Bid, Blnk, Bmerb1, Bmf, Bmpr1b, Bnc2, Bnip3, Bnip5, Bnipl, Bok, Bpifb4,
Braf-rs1, Brinp2, Brme1, Brsk1, Brsk2, Bst1, Btbd17, Btg1c, Btla, Btnl9, C130036L24Rik, C1ql1, C1ql3, C230035I16Rik, C230037E05RIK, C230037L09, C230040D14, C330004M20Rik, C330004N01Rik, C330004P14Rik, C330020E22Rik, C330026H20Rik, C330026N13Rik, C430039J16Rik, C430042M11Rik,
C77370, C77484, C81452, C8a, C920006O11Rik, Ca11, Ca13, Ca14, Ca3, Cabs1, Cachd1, Cacna1g, Cacna1h, Cacna2d1, Cacnb2, Cacng7, Calb2, Calca, Calcb, Calcr, Calcrl, Camk1d, Camk2b, Camkk1, Camkk2,
Camkv, Cap2, Capn15, Capn3, Caps2, Cpb1, Casp1, Casp3, Casp4, Casq1, Cass4, Cav1, Cav2, Cavin4, Cbarp, Cbfa2t2, Cbll1, Cbln1, Cbx7, Ccdc102a, Ccdc112, Ccdc116, Ccdc125, Ccdc136, Ccdc138,
Ccdc160, Ccdc166, Ccdc191, Ccdc194, Ccdc28a, Ccdc28b, Ccdc3, Ccdc30, Ccdc34os, Ccdc39, Ccdc40, Ccdc85a, Ccdc88c, Ccdc92b, Cckbr, Ccl20, Ccnd1, Ccnd2, Ccng2, Ccnjl, Ccno, Cd109, Cd2, Cd207, Cd276,
Cd37, Cd6, Cd80, Cdc42ep4, Cdc73, Cdca7, Cdca7l, Cdh10, Cdh11, Cdh13, Cdh2, Cdh26, Cdh9, Cdhr1, Cdhr2, Cdk2ap1, Cdk6, Cdkl1, Cdkl4, Cdkn2a, Cds1, Cdyl, Ceacam1, Ceacam13, Ceacam2,
Ceacam5, Cebpd, Celf4, Celrr, Cemip2, Cend1, Cep78, Cep97, Cfap276, Cfap43, Cftr, Chac1, Chchd10, Chchd2l2, Chd1, Chd7, Chd9, Chka, Chmp1b2, Chp2, Chrd, Chrdl1, Chrna9, Chst10, Chtf8,
Ciart, Cilk1, Cimap3, Cipc, Clca1, Clca4a, Cldn5, Clec2d, Clip3, Clip4, Clmb, Clstn3, Clvs2, Cmas, Cmklr2, Cmpk2, Cnih2, Cnih4, Cnksr2, Cnksr3, Cnnm1, Cnpy1, Cnrip1, Cntfr, Cntn6,
Coa6, Cobl, Coch, Col18a1, Col25a1, Col9a2, Comtd1, Cops3, Coq3, Coxfa4l2, Cphx1, Cplx1, Cpne3, Cpne5, Cpsf4l, Crabp1, Crabp2, Cracd, Crct1, Creb1, Crip3, Cripto, Crisp1, Crispld1, Crlf1,
Crmp1, Crnde, Crocc2, Crtac1, Crxos, Cryba1, Cryba4, Csad, Cspg4, Csta2, Ctbp2, Ctf1, Cthrc1, Ctnnd2, Ctrl, Ctsf, Ctss, Ctsw, Ctxn3, Ctxnd2, Cxcl12, Cxcl17, Cyp11a1, Cyp19a1, Ahrr,
Cyp24a1, Cyp27b1, Cyp2b10, Cyp2b19, Cyp2b23, Cyp2b9, Cyp2c40, Cyp2c54, Cyp2j11, Cyp2j13, Cyp2j6, Cyp2j9, Cyp39a1, Cyp3a13, Cyp4f15, Cyria, Cyrib, Cysltr1, Cytip, Cytl1, Cyyr1, D030068K23Rik, D10627, D10Ertd638e, D130007H15RIK,
D130020L05Rik, D130079A08Rik, D13Ertd42e, D16Ertd472e, D17H6S56E-5, D2Ertd554e, D530037H12Rik, D630003M21Rik, D630023F18Rik, D630039A03Rik, D730003K21Rik, D830030K20Rik, D830035M03Rik, D830036C21Rik, D930048N14Rik, Dab1, Dach2, Dact1, Dapl1, Dapp1, DBC1, Dbn1, Dcakd, Dcdc5, Dchs1,
Dclk1, Dclk2, Dcn, Dct, Dcun1d4, Ddr1, Defa-rs10, Defb30, Dennd11, Dennd2d, Dgkg, Dhdh, Dido1, Dipk1c, Dipk2a, Diras1, Disp3, Dleu7, Dlg4, Dlgap1, Dlk1, Dll3, Dlx2, Dlx6os2, Dmd,
Dnaaf4, Dnah11, Dnah14, Dnai1, Dnajb5, Dnhd1, Doc2a, Dock11, Dock2, Dock4, Dock6, Dpf1, Dpp4, Dpp6, Dpy19l1, Dpy30, Dpysl3, Drc5, Dscaml1, Dtna, Dtwd1, Dtx1, Dtx3, Dtx3l, Dtx4,
Duox1, Duoxa1, Dusp6, Dync1i1, Dzank1, Dzip3, E130102H24Rik, Eaf2, Ebi3, Eddm13, Edn2, Eef1a2, Eef1akmt1, Efcab3, Efcab9, Efhd1, Efs, EG630882, EG666591, EG667179, Egr1, Egr2, Egr4, Eif1ax, Elapor1,
Elapor2, Elavl2, Elavl4, Ell2, Ell3, Elmo1, Elovl2, Elovl3, Elovl4, Emc8, Emilin3, Emp1, En1, Enah, Eno3, Enox1, Enpp3, Ensa, ENSMUSG00000068790, Epas1, Hlf, Epb41l4a, Epcam, Epdr1, Epgn, Epha1,
Epha2, Epha7, Ephx2, Epor, Eprn, Epo, Erap1, Eras, Erich2, Esp6, Esrp1, Etaa1, Etfbkmt, Etnk2, Etv4, Etv5, Eva1b, Evc, Evc2, Evx1, Evx1os, Exoc3l, Exog, Ext1, F10,
F8, F830001A07Rik, Fabp7, Fam110d, Fam117b, Fam131b, Fam162a, Fam162b, Fam169a, Fam171b, Fam181a, Fam184b, Fam185a, Fam76b, Fancf, Fank1, Far1, Fastkd5, Fat1, Faxc, Fblim1, Fbn2, Fbxo16, Fbxo22, Fbxo24,
Fbxo32, Fbxo43, Fbxw16, Fbxw19, Fcer1g, Fcer2a, Fcgr2b, Fchsd2, Fetub, Fezf2, Ffar4, Fgd1, Fgd2, Fgd4, Fgd5, Fgf15, Fgf17, Fgf18, Fgf21, Fgf4, Fgf5, Fgf8, Fgfrl1, Fgg, Fgl2,
Fgr, Fhl3, Figla, Firre, Fitm2, Fjx1, Fkbp10, Fkbp4, Flicr, Flywch2, Fmnl2, Fn1, Fn3k, Fnd3c2, Fndc1, Fndc3c1, Fndc4, Fntb, Fosl1, Foxd3, Foxd4, Foxn3, Foxn4, Foxp1, Foxp4,
Foxr2, Fras1, Frem2, Frmd3, Frmd4a, Frmd5, Frmd7, Frrs1l, Fsd1, Fsip1, Fstl1, Fstl5, Ftcd, Fut9, Fxyd1, Fxyd7, Fyttd1, Fzd10, Fzd3, Fzd5, Fzd7, Fzd8, Fzd9, G2e3, G6pd2,
G730013B05Rik, Gabra3, Gabra4, Gabra5, Gabrb3, Gabrr1, Gad1, Gadd45a, Gal3st1, Galnt14, Galnt9, Galr3, Gap43, Gas2, Gas7, Gatm, Gbp2, Gbp2b, Gbp3, Gbp6, Gbx1, Gbx2, Gcnt2, Gdap1l1, Rgs16,
Gdf1, Gdpd2, Gemin8, Gfod1, Gfpt2, Gfra1, Gfra3, Ggh, Ggt7, Gid8, Gja3, Gjb1, Gjc2, Gjd3, Gk, Glcci1, Gli1, Gli2, Glod5, Glra2, Glt1d1, Gltpd2, Glyctk, Gm10128, GM1026,
Gm10488, Gm11346, Gm11961, Gm12866, GM1338, Gm14403, Gm1553, Gm16412, Gm16421, GM1713, Gm20558, Gm20559, GM220, Gm266, Gm3716, Gm38414, Gm4793, Gm4856, Gm4890, Gm4924, Gm5086, Gm5091, Gm525, Gm52599, Gm5458,
Gm5468, Gm5606, Gm5820, Gm5919, Gm6117, Gm6306, Gm6314, Gm6611, Gm6658, GM7050, Gm7160, Gm7710, Gm7932, Gm805, Gm8437, Gm867, Gm8850, Gm9796, Gm9918, Gm9927, Gmpr, Gna14, Gnao1, Gnat2, Gnb5,
Gng3, Gngt2, Golm2, Gpm6a, Gpm6b, Gpr142, Gpr153, Gpr161, Gprasp2, Gpsm3, Gpx4, Gpx6, Greb1, Grhl2, Gsdme, Gsta3, Gsta4, Gstt2, Gtf2i, Gtpbp10, Ngb, Guca2b, Guf1, H1f6, H2-M3,
H2-M5, H2-T22, H2bc21, H2bc22, H2bc27, H3f3b, H60a, Hace1, Hapln2, Hapln4, Has1, Has2, Hbq1b, Hck, Hdac11, Hdgfl3, Hdhd5, Hdx, Hectd2, Hecw1, Helb, Hells, Henmt1, Hes2, Hes5,
Hey1, Hfe, Hirip3, Hjv, Hltf, Hmces, Hmga1b, Hmgcll1, Homez, Hook1, Hormad1, Hoxb1, Hoxb5, Hoxb8, Hoxc11, Hoxc6, Hoxd1, Hpdl, Hps3, Hrh3, Hrtfm1, Hs3st4, Hs6st2, Hsd11b2, Hsd17b14,
Hsf2bp, Hspbap1, Htr1b, Htr3a, Hunk, Hus1b, I0C0044D17Rik, Ica1, Icam1, Ier2, Ifi47, Ifit1, Ifit2, Ifitm1, Ifitm3, Ifitm5, Ifitm7, Igf1r, Igf2bp1, Igfbp2, Igfbpl1, Igip, Igkv3-9, Igkv4-57, Igkv4-63,
Igkv4-69, Igkv4-90, Igsf10, Igsf21, Igsf9, Igtp, Ikzf1, Ikzf2, Il10, Il15ra, Il17b, Il17d, Il17rd, Il18bp, Il1rl2, Il20ra, Il25, Il27ra, Il31, Il36b, Il7, Ildr1, Ina, Inava, Inhbb,
Inpp1, Insc, Insm1, Ints6l, Irag2, Irak3, Irf1, Irf8, Irgm1, Irgm2, Irs4, Irx5, Irx6, Isg15, Itga9, Itgb8, Itpr1, Izumo2, Jade2, Jag1, Jakmip2, Jph1, Jph3, Jph4, Jsrp1,
Kank3, Kantr, Kat2b, Kbtbd3, Kcna7, Kcnd1, Kcnh1, Kcnh6, Kcnh8, Kcnip2, Kcnj3, Kcnj9, Kcnk4, Kcnk5, Kcnq2, Kcns1, Kcns2, Kcnt2, Kctd16, Kctd3, Kdm3a, Kdm4c, Kdm5b, Kdm7a, Kdr,
Khdrbs3, Khk, Kif13a, Kif1a, Kif21a, Kif5a, Kif5c, Kif7, Kirrel2, Kis2, Kit, Kitl, Klf1, Klf2, Klf7, Klhl21, Klhl7, Klhl8, Klk8, Kmo, Kng1, Kng2, Krabd5, Kras, Krt88,
Krt9, Krtap31-1, L1td1, L2hgdh, Lamtor2, Lancl3, Laptm4b, Layn, Lce1g, Lck, Lcn10, Lcn8, Lcorl, Ldb2, Ldb3, Ldha, Ldlrad4, Lef1, Lemd1, Letm2, Lgals12, Lgals7, Lgi2, Lgr4, Lhpp,
Lig4, Lin28b, Liph, Lkaaear1, Lmo4, LOC105246914, LOC14210, LOC380994, LOC432830, LOC432852, LOC433082, LOC433524, LOC434335, LOC434624, LOC545174, LOC627905, LOC628205, LOC632882, LOC665276, LOC665918, LOC666849, LOC676870, LOC73899, Loxhd1, Loxl2,
Lpar4, Lpcat2b, Lratd1, Lrch1, Lrch2, Lrif1, Lrig3, Lrrc2, Lrrc34, Lrrc3b, Lrriq1, Lrriq4, Lrrk2, Lrrn1, Lrrn2, Lsm6, Lt1, Ltb, Ltb4r1, Ltbp1, Lurap1, Ly6g5c, Lyl1, Lypd1, Lypd6,
Lypd6b, Lyplal1, Lyst, Lyzl4, Fez1, Lzts2, M6pr-ps, Macrod2, Maf, Magel2, Mal2, Maml2, Manba, Manea, Map1a, Map1b, Map2k3os, Map7d2, Map7d3, Mapk11, Mapk12, Mapk1ip1, Mapk6, Mapk8, Mapk8ip2,
Mapkapk3, Mark1, Marveld1, Marveld3, Mast1, Mast4, Matn3, Mbtd1, Mcam, Mcc, Mcf2, Mcl1, Mcmdc2, Mcoln3, Me2, Mecom, Meg3, Mei4, Meioc, Meox1, Mesp1, Metrnl, Mettl4, Mex3a, Mfap2,
Mfap3l, Mfap5, Mfng, Mfsd2a, Mfsd6, Mgat3, Mgat4e, Mgat5b, Mgst1, Miat, Mical1, Micu3, Mid1ip1, Mif, Mif-ps9, Mip, Mir124a-1hg, Mir142hg, Mir17hg, Mir205hg, Mir670hg, Mirg, Mkrn3, Mllt11, Mlxipl,
Mmp11, Mmp16, Mmp17, Mmp2, Mmp25, Mos, Mok, Morc1, Moxd1, Mpdz, Mpp3, Mpped1, Mpv17l, Mrc2, Mrgbp, Mroh4, Mrps24, Mrtfa, Ms4a14, Ms4a4b, Ms4a4d, Ms4a7, Msantd3, Msc, Msi2,
Msl3l2, MSZF81, mt-Nd6, Mtag2, Mtcl3, Mthfd2l, Mtss1, Mup20, Mup4, Mup8, Mutyh, Myb, Mybpc2, Mybphl, Mycl, Mycn, Myef2, Myh3, Myl3, Myl9, Myo10, Nmi, Myo1f, Myo5a, Myom1,
Myrf, Myrfl, N4bp3, Nags, Nalcn, Nalf1, Nanog, Nanos3, Nap1l2, Nap1l5, Napepld, Naprt, Napsa, Nars2, Nav2, Nbea, Nckap5l, Ndp, Ndrg2, Ndst1, Neb, Nebl, Nectin3, Nectin4, Nedd4,
Nefh, Neil2, Nek1, Nes, Neurod1, Neurod5, Neurog3, Nexn, Nfasc, Nfat5, Nfe2l3, Nfib, Nfkbid, Nhs, Ninl, Nipal4, Nipsnap1, Nkain2, Nkain3, Nkd2, Nkrf, Nkx2-2, Nkx2-6, Nkx2-9, Nkx3-1,
Nkx6-3, Nlgn3, Nlrc4, Nlrp1c-ps, Nlrp6, Nme4, Nnt, Nol10, Nos3, Notch4, Notum, Nova1, Npas1, Nphs1, Cnp, Nppc, Npr3, Npy, Nr0b1, Nr1d1, Nr1d2, Nr3c1, Nrcam, Nrgn, Nrp2, Nrsn1,
Nrxn1, Nrxn2, Nsg1, Nsmaf, Nt5dc2, Ntn1, Ntrk2, Nuak2, Nudt19, Nufip2, Nup210, Nwd1, Nxph1, Nxph3, Nxt2, Nyx, Oas1a, Oas1g, Oas2, Obi1, Obscn, ODZ3, Ogfrl1, Olig1, Olig3,
Onecut1, Oog2, Ophn1, Oprk1, Or11g1, Or11h6, Or13c7e, Or14a260, Or2ag2b, Or2l13, Or2o1, Or2y11, Or2y13, Or2y14, Or4c11b, Or4c11c, Or5b106, Or5p76, Or5p80, Or6c208, Or6c76b, Or8b3, Or8b37, Or8d4, Or9a2,
Osm, Otop1, Otud7a, Otx2, Oxr1, P2rx7, P2ry12, P3h4, Pacrgl, Paip1, Palb2, Pamr1, Pank1, Paqr8, Parp12, Parp14, Parp16, Parp9, Patz1, Pax6, Pax8, Pbx1, Pcdh1, Pcdh18, Pcdh8,
Pcdha4, Pcdhac2, Pcdhb20, Pcdhb21, Pcdhgb6, Pclaf, Pcnx2, Pcolce, Pcp4l1, Pcsk1n, Pcsk2, Pcsk2os2, Pcsk4, Pcsk9, Pcyt1b, Pdcl2, Pde12, Pde2a, Pde3b, Pde4b, Pde4d, Pde5a, Pde7a, Pdgfc, Pdk1,
Pdk3, Pdp1, Pdpn, Pdyn, Pdzd2, Pdzd4, Pdzph1, Peli2, Peli3, Per2, Pfkp, Pgap1, Pgbd1, Pgghg, Phactr2, Phc1, Pheta2, Phex, Phf21a, Phf21b, Phf6, Phip, Pidd1, Pigw, Pik3r5,
Pim1, Pim3, Pip5kl1, Pipox, Pirt, Pisd, Pitpnc1, Piwil4, Pkia, Pklr, Pak1, Pla2g10, Pla2g1b, Pla2g4a, Platr14, Platr21, Platr25, Platr28, Platr5, Platr7, Plcg1, Plcg2, Plcxd1, Plekha1, Plekha4,
Plk5, Pllp, Plp1, Plvap, Plxdc1, Plxdc2, Ccn3, Plxna3, Plxna4, Plxnb1, Pm20d2, Pnisr, Pnma2, Pnma8a, Pnoc, Pnp, Pnrc2, Pof1b, Rbp4, Rbp7, Polr3gl, Pon2, Pou3f1, Pou3f3, Pou5f1,
Pphln1, Ppig, Ppm1e, Ppm1j, Ppp1cb, Ppp1r1b, Ppp1r9b, Ppp2r2d, Ppp4r4, Prcd, Prdm1, Prdm14, Prdm5, Prelid3a, Prkcb, Prkcg, Prkcq, Prkd3, Prkg2, Prm2, Prmt8, Prok2, Prom1, Prom2, Prorp,
Proser1, Prpf40a, Prps1, Prps2, Prr18, Prr7, Prrg4, Prrt3, Prss16, Prss22, Prss44, Prss50, Prss56, Psd3, Psg16, Psma8, Psmb10, Psmb8, Psme2, Psors1c2, Ptbp2, Ptch1, Ptch2, Ptchd1, Ptchd4,
Pten, Ptgdr, Ptgds, Ptger2, Ptger4, Ptgs1, Ptk7, Ptn, Ptprd, Ptprg, Ptprk, Ptprn, Ptprv, Ptprz1, Pus3, Pvt1, Qser1, Qtrt2, R74862, Rab33a, Rab34, Rab39b, Rad1, Rad50, Rad51ap2,
Rad9b, Radx, Ralyl, Ramp3, Ranbp17, Rapgef4, Rapsn, Rara, Rarg, Rasa4, Rasgrf2, Rasgrp2, Rasip1, Rasl10b, Rasl12, Rassf2, Rassf5, Raver2, Rbl2, Rbm43, Rbm46, Rbpms2, Rcan2, Rcbtb2, Rccd1,
Rcor2, Reep2, Rell2, Reln, Repin1, Rerg, Rest, Rev1, Rfx4, Rfx5, Rfx6, Rgs11, Rgs2, Rgs20, Rgs8, Rhbdl2, Rhobtb3, Rhox10, Rhox8, Rian, Ric8b, Rigi, Rims2, Rims4, Ripk3,
Ripply1, Rln3, Rmnd5a, Rnf125, Rnf138, Rnf144a, Rnf145, Rnf170, Rnf180, Rnf183, Rnf227, Rnf39, Snurf, Rnft2, Rngtt, Rnls, Robo4, Ror1, RP23-331L12.8, RP23-64F17.3, Rprm, Rprml, Rps23rg1, Rps24, Rps6ka2,
Rps6ka5, Rps6kb1, Rps6kl1, Rptn, Rragb, Rragd, Rsbn1, Rsph14, Rsph4a, Rspo1, Rtl1, Rtp4, Rxrg, Ryr3, Cabp1, S1pr4, Sall1, Sall2, Sall3, Samd4, Samt4, Samtor, Sap30, Sarm1, Sbk1,
Scaf4, Scai, Scart1, Scg3, Scgb3a1, Scgn, Schip1, Scin, Sclt1, Scn2b, Scn3a, Sdad1, Sdr42e1, Tdh, Selenop, Sema3c, Sema4a, Sema4d, Sema5b, Sema6a, Senp6, Senp8, Serbp1, Serinc5, Serpina3f,
Serpina5, Serpini1, Sesn3, Sestd1, Setbp1, Setd7, Sfmbt1, Sfrp2, Sfrp4, Sp5, Sh2d1a, Sh2d5, Sh3bgrl, Sh3gl2, Sh3gl3, Shc3, Shd, Shfl, Shisa2, Shisa3, Sinhcaf, Sis, Six4, Skil, Skor1,
Slain1, Slc12a8, Slc15a2, Slc16a13, Slc16a3, Slc17a9, Slc23a2, Slc24a1, Slc25a27, Slc25a29, Slc25a33, Slc25a35, Slc25a41, Slc27a2, Slc28a1, Slc2a1, Slc2a12, Slc30a10, Slc30a3, Slc32a1, Slc35d3, Slc35f1, Slc35f2, Slc35f4, Slc39a10,
Slc39a14, Slc43a1, Slc47a1, Rft1, Slc66a2, Slc6a1, Slc6a15, Slc7a10, Slc7a3, Slc7a7, Slc9a2, Slc9b2, Slco4a1, Slfn10, Slit3, Slitrk3, Slitrk5, Sly, Smarca1, Smarcd1, Smarcd3, Smcr8, Smim10l2a, Smim3, Smim48,
Smo, Smpd3, Smpdl3b, Sms, Snai3, Snap25, Snapc3, Snca, Sned1, Snhg1, Snta1, Sntb2, Socs2, Sorbs2, Xdh, Sox1, Sox11, Sox12, Sox13, Sox18, Sox2, Sox2ot, Sox3, Sox4, Sp8,
Spaca4, Spata13, Spata31, Spata45, Spats1, Spdyaos, Speer4b, Spen, Spink1, Spmip4, Spock2, Spock3, Spon1, Spopl, Spred1, Spred2, Spred3, Spry4, Spsb4, Spta1, Srl, Srpk2, Srrm4, Srsf10, Ssbp1,
Ssbp2, Sspo, Ssty1, St6gal1, St6galnac6, St8sia3, St8sia4, St8sia5, St8sia6, Stag2, Stat4, Steap2, Stk10, Stk17b, Stk26, Stk32a, Stmn3, Stmn4, Ston2, Stox2, Strbp, Stx3, Stx6, Styxl2, Sub1,
Sufu, Sulf1, Sult1c2, Sult4a1, Sult6b1, Susd1, Sv2a, Svip, Swsap1, Syce2, Syce3, Sycp3, Syk, Syncrip, Syndig1l, Syngr3, Synj2, Sypl2, Syt11, Syt3, Syt4, Syt5, Syt9, T, Taf4b,
Tafa3, Tafa4, Tagap1, Tagln3, Tal1, Tal2, Tango6, Tap2, Tapbpl, Tatdn2, Tbc1d10c, Tbc1d16, Tbc1d21, Tbc1d23, Tbc1d9, Tbx21, Tbx4, Tcap, Tcea2, Tcea3, Tceal3, Tceal6, Tcerg1l, Tcf15, Tcf3,
Tcf7, Tcf7l2, Tcp11l2, Tcp11x2, TCRA-V8, Tdrd12, Tdrd6, Teddm3, Tefm, Tek, Tent5b, Tent5d, Tesk2, Tet1, Tex14, Tex16, Tex21, Tex24, Tex55, Tfap2d, Tfap4, Tfdp2, Tfe3, Tff3, Tfrc,
Tgif1, Tgm1, Tgm3, Tgtp1, Thbs3, Thbs4, Them7, Thnsl1, Thoc2l, Thoc5, Thra, Thrsp, Thsd1, Thsd7a, Thtpa, Tia1, Tiam1, Tiam2, Tic1, Ticam2, Tigd5, Timm21, Timp4, Tiparp, Tle4,
Tm6sf1, Tmc3, Tmc5, Tmcc3, Tmeff1, Tmeff2, Tmem100, Tmem114, Tmem121, Tmem131l, Tmem141, Tmem145, Tmem200a, Tmem229a, Tmem229b, Tmem237, Tmem238, Tmem252, Tmem273, Tmem45a, Tmem47, Tmem54, Tmem59l, Tmem64, Tmem74,
Tmem88, Tmem89, Tmie, Tmod2, Tmprss11c, Tmprss11d, Tmprss3, Tmprss5, Tmprss7, Tmtc1, Tnfaip6, Tnfrsf1b, Tnfrsf25, Tnfsf11, Tnfsf13os, Tnfsf9, Tnnc2, Tor3a, Tox3, Tpgs2, Tpi-rs4, Trank1, Trav3-3, Trav7d-6, Trf,
Trh, Trim33, Trim36, Trim37, Trim46, Trim61, Trim63, Trim67, Tro, Trp73, Trpa1, Trps1, Try5, Tsacc, Tsks, Tspan4, Tspan5, Tspan7, Tspan8, Tspoap1, Tspyl3, Tsr2, Tstd1, Ttbk2, Ttc21b,
Ttc32, Ttc39b, Ttll4, Ttll9, Ttn, Ttpa, Ttyh1, Tub, Twist2, Txlnb, Txlng, Tyw3, Ubap1l, Ube2b, Ube2g1, Ube2k, Ube2u, Ublcp1, Ubr5, Ubr7, Ubtd2, Ugt2b34, Ugt8a, Unc79, Unc93a,
Upk2, Upk3bl, Uprt, Usf1, Ushbp1, USP-PS, Usp11, Usp26, Usp28, Usp29, Usp44, Utp14a, Utrn, Uty, V1RD2, Vash2, Vat1l, Vcan, Vgll2, Vil1, Vmn1r239-ps, Vmn1r24, Vmn1r30, Vmn1r46, Vmn2r80,
Vpreb3, Vps13d, Vrtn, Vwa1, Vwa2, Vwa3b, Vwa5a, Vwf, Wasf1, Wdr17, Wdr31, Wdr47, Wdr86, Wfdc6a, Wipf3, Wnt5a, Wnt5b, Wsb2, Wscd1, Wt1, Xcr1, Xkr5, Xkr7, Xrcc4, Ybx3,
Ydjc, Ypel1, Ythdf3, Zbtb12, Zbtb2, Zbtb25, Zbtb8a, Zc3h7b, Zcchc12, Zcchc3, Zdbf2, Zdhhc13, Zdhhc19, Zdhhc22, Zeb2, Zer1, Zfp105, Zfp11, Zfp114, Zfp119a, Zfp120, Zfp13, Zfp160, Zfp169, Zfp184,
Zfp2, Zfp219, Zfp239, Zfp24, Zfp266, Zfp280c, Zfp281, Zfp322a, Zfp354a, Zfp354c, Zfp365, Zfp39, Zfp42, Zfp422, Zfp423, Zfp428, Zfp445, Zfp493, Zfp518b, Zfp520-ps, Zfp521, Zfp53, Zfp532, Zfp536, Zfp580,
Zfp606, Zfp607a, Zfp608, Zfp618, Zfp62, Zfp626, Zfp629, Zfp638, Zfp644, Zfp65, Zfp652, Zfp677, Zfp72, Zfp738, Zfp740, Zfp750, Zfp760, Zfp770, Zfp786, Zfp799, Zfp81, Zfp850, Zfp879, Zfp882, Zfp93,
Zfp936, Zfp945, Zfp946, Zfp974, Zfp985, Zfpm2, Zfta, Zfyve28, Zhx1, Zic1, Zic2, Zic3, Zic5, Zik1, Zim2, Zkscan3, Zkscan4, Zkscan8, Zmat3, Zmat4, Zmiz2, Znf41-ps, Zswim4, Zswim6, Zyg11a
